microRNA set: peripheral nervous system myelin maintenance (GO:0032287)
Species: Mus musculus
Database: miEAA, GO Annotations indirect mature

microRNAs (19):
mmu-miR-26a-5p, mmu-miR-24-3p, mmu-miR-709, mmu-miR-150-5p, mmu-miR-181b-5p, mmu-miR-182-5p, mmu-miR-691, mmu-miR-3473c, mmu-miR-29b-1-5p, mmu-miR-101a-3p, mmu-miR-210-3p, mmu-miR-149-5p, mmu-miR-155-5p, mmu-miR-214-3p, mmu-miR-3074-5p, mmu-miR-181a-5p, mmu-miR-342-5p, mmu-miR-199a-3p, mmu-let-7b-5p
